Gene set: oxygenase
Organism: Homo sapiens
Source: Harmonizome dataset GeneRIF Biological Term Annotations
Set type: biological term
Association: gene-biological term associations from literature-supported statements describing functions of genes
Measurement: association by literature curation
Catalysis of an oxidation-reduction (redox) reaction in which hydrogen or electrons are transferred from one donor, and molecular oxygen is incorporated into a donor. (Gene Ontology, GO_0016701)

Genes (17):
- ALKBH8 (alkB homolog 8, tRNA methyltransferase)
- BACH1 (BTB domain and CNC homolog 1)
- CCND1 (cyclin D1)
- ERGIC2 (ERGIC and golgi 2)
- GSTP1 (glutathione S-transferase pi 1)
- HIF1A (hypoxia inducible factor 1 subunit alpha)
- HMOX1 (heme oxygenase 1)
- HMOX2 (heme oxygenase 2)
- IREB2 (iron responsive element binding protein 2)
- MIOX (myo-inositol oxygenase)
- MMP9 (matrix metallopeptidase 9)
- NFE2L2 (NFE2 like bZIP transcription factor 2)
- NOS3 (nitric oxide synthase 3)
- PHYH (phytanoyl-CoA 2-hydroxylase)
- TNF (tumor necrosis factor)
- VEGFA (vascular endothelial growth factor A)
- VHL (von Hippel-Lindau tumor suppressor)
